ZNF469 (zinc finger protein 469)
Homo sapiens, DoRothEA, low-confidence levels D and E

Confidence scale: A (highest, curated) to E (lowest, predicted from motifs or co-expression)

Confidence E, positive mode of regulation (506):
CCL18 CYFIP1 GPR161 ARSI LFNG TNC F2R CTSB TMEM256-PLSCR3 ZNF512B COL15A1 SHCBP1 TPBG TMEM132A CANT1 NICOL1 NGFR SUSD3 GLIPR2 PFAS CD163 LIMK1 MXRA5 TBC1D10C CD53
CFL1 FAP ZNF587B MYO9B ZNF319 FAAP100 LYN CHPF2 CBX6 ABRACL IKBKE SLC16A6 RTL6 DHX37 SUMO3 COL8A2 BMP6 SIGLEC10 FAM20C SIRPB2 GALNT10 GMIP LOXL1 SPON1 ITPRIPL2
PLBD2 SEPTIN9 PLCB2 PLEKHO2 FGD5 LRP1 DAB2IP FSCN1 LANCL2 TTYH3 FAT1 STAB1 HEATR3 GLI2 SH2B3 PDE6B SDC3 IGFBP4 RCN3 DOK2 MPZL1 COL6A1 FMNL1 PTGS1 VPS18
ADGRE2 COL5A1 GKAP1 POFUT4 TOR4A DKK3 SUSD1 MINAR1 HCFC1 MAGEL2 SH3PXD2B TGFBI MICALL2 P2RY6 TGFBRAP1 CTHRC1 ROR2 LILRB4 PIGT TLR8 NRP2 FBN1 IL17RA PLEK CD93
ARHGAP45 TRIO DOCK2 B4GALT2 CD209 CDKN1B COL3A1 EMP3 STOML1 CRABP2 FICD CSF1R COL1A1 SYT12 C3AR1 PREX1 FJX1 ADCY7 SLC15A3 C1QB UNC5B C2 EPHB2 GPX1 FAM43B
VSIG4 CHST11 NRSN2 OLFML3 CTSZ TRPV4 TBXAS1 SCG2 KIF26B SHANK1 CORO1A CREB3L1 RAI1 MSANTD3 PBK AMPD2 CLEC10A MUC12 CARD9 TLR1 LOXL2 THY1 ALDH1A3 B3GNT7 BEND6
FERMT3 ORAI2 GRIN2D MEX3A NLRP3 FAM114A1 COL5A2 CPXM1 NID2 FNDC4 KIF21B SRPX2 CTSC GPX7 RIN1 DOK3 APBA2 LILRB1 AIF1 HCST SEC14L2 SELENON MRC1 TMEM185B C6orf47
ZFP69B ARHGDIB POU2F2 CXCR3 POFUT1 ITGB2 PDGFRB PIEZO1 FN1 SARNP CR1 GPRIN1 PPM1F HS3ST1 LXN FOLR2 LIMD2 SFXN5 CDH11 CTXN1 ZNF668 CD163L1 LHFPL2 RRP1B PTPRJ
TMED9 ADAMTS2 NEK6 RAP2B ERCC2 GPX8 JPT1 DNMT1 ADAMTS7 C16orf54 ELFN1 MSR1 HCK GLIPR1 CCN4 C2orf81 PLB1 FUT4 E2F3 EMILIN1 ENTPD7 GNA15 SLC29A4 SAMD14 UCN2
ZC3H7B PAQR4 FKBP11 FPR3 PTGIS SLC35E4 MELTF WDFY4 VENTX LAPTM5 CERCAM ST3GAL2 KIRREL1 ZNF853 ZMYND15 CCDC80 FSTL1 KIAA0513 TAFA5 LRFN4 P4HA3 NUDT1 S1PR2 ARHGAP4 KREMEN2
GALNT2 MYD88 ARHGAP23 SHISAL1 TUBB6 MFNG GAREM2 CYTH4 CD276 SIGLEC9 GLB1 IL27RA ZBTB42 TRPM2 UCHL1 SLC9D1 TNFRSF11A ADA2 TXNDC5 PRDX4 LASP1 C1QC TUBA1A HELZ2 CLEC11A
SIRPA PLD3 TUBB3 TLNRD1 FUCA2 GFRA2 CCDC136 MAN2B1 FBXO41 CLCF1 PYCR1 PSMB10 PHETA2 SLC35B2 GAS7 ADGRL1 ALDH1L2 MAFB THBS2 HHIPL1 CD248 MYO1F GPSM3 MS4A6A AGRN
SMPD1 NDST1 CMKLR1 KDELR3 DCHS1 CD300C SLC38A7 COL4A1 MGAT3 ARAP1 QSOX1 MFAP2 PIEZO2 ATRN MMP19 HK3 ARSB NRROS ANGPTL2 COL1A2 PTAFR CCDC89 ANXA5 ABCC3 MS4A4A
APOBR SCARA3 TYROBP COTL1 PCOLCE LAIR1 PCDHGC3 TBC1D16 TLCD3A KIF26A CD33 CD180 KCNQ1 MAP1S PYCARD MYO7A SPI1 PIMREG SLC2A6 BAHCC1 FBLIM1 FCGR2A UHRF1 NFAM1 TGFB1
ISLR C1R RASSF2 TIMP1 IRF8 TMEM229B WDR81 PPIB ITGAM FNDC1 ITGB5 B3GALT6 DBN1 THEMIS2 CYBA PARVG SLC35B4 FAM78A LOXL3 SLC2A10 COL6A3 PXDN SAMSN1 ARHGAP31 NCKAP1L
IRAK1 GDF6 COL6A2 LCP2 PCCA TET3 GNA12 WASHC5 GPC1 CCR1 RASGRP4 RUNX1 PTPN7 IL10RA CCIN MDFI CHST2 RAB11FIP5 DOK1 TPBGL TUBA1C LY6E ETV5 ZDHHC24 CCR5
PLXNA1 CHPT1 TNFAIP2 ZBTB47 ZNF710 PLAUR LILRB2 RAB42 TNFRSF1B PLAAT1 C1orf216 RFLNA RFX8 TRAM2 SLC17A9 SNX8 PLEC PSAP P3H4 SEC61A1 ENC1 SRM TMC6 SCAMP4 HOMER3
GOLM1 HMOX1 NECAB2 CDR2L LRRC25 ADGRA2 ADGRB2 YIPF5 STK10 DOK5 ARPC2 SASH3 CILP2 PTPRE PLTP PTGER2 ELF4 IL11 SH3RF3 ATP8B2 TRAF3 DCTD ALOX5 RAC2 ARPC1B
CYBB CKAP4 PKM MRC2 COL4A2 RASL11B TMEM106A NF2 PLEKHG2 NCF4 PLPPR3 ADAM12 GPR132 LGALS2 FNDC10 SGMS2 KCNAB2 WT1 BTBD19 PALD1 HTRA1 DAGLA SIGLEC1 C1QA CD14
MPEG1 KCNAB3 GABARAPL1 SELPLG FCER1G CXCL16 TP53I11 CMTM7 PLXND1 ABCC1 ARHGAP30 FKBP10 ADGRE5 GTSE1 XXYLT1 PTK7 VDR SH3BP1 VAV1 PTGFRN TRPV2 VAV2 KTI12 GRB2 EMILIN2
SHC3 ADAP2 MGAT2 TIPE2 TUBA1B SPARC
